# regulation of presynaptic dense core granule exocytosis

Organism: Gallus gallus
Source: Gene Ontology annotations
Aspect: biological process
Evidence codes: IEA electronic annotation

Any process that modulates the frequency, rate or extent of presynaptic dense core granule exocytosis.

Genes annotated directly (1):
- RAB3A (RAB3A, member RAS oncogene family): involved in, IEA

Identifier: GO:0099161
Synonyms: regulation of presynaptic dense core vesicle exocytosis
Parent terms: is a presynaptic modulation of chemical synaptic transmission; is a regulation of calcium ion-dependent exocytosis of neurotransmitter; is a regulation of dense core granule exocytosis
Regulates: regulates presynaptic dense core vesicle exocytosis
